Organism: Mus musculus
Source: SMPDB, Enrichment Map gene sets
Note: members projected from human orthologs

Genes (4):
- Gpi1 (glucose-6-phosphate isomerase 1)
- Ugt8a (UDP galactosyltransferase 8A)
- Gusb (glucuronidase, beta)
- Hk1 (hexokinase 1)

Pathway: Starch and Sucrose Metabolism
Identifier: SMP0063673
